# Musculoskeletal symptoms referable to limbs

Organism: Homo sapiens
Source: Enrichr library PheWeb 2019
Set type: genes mapped to variants associated with a trait
Resource: http://pheweb.sph.umich.edu/

Genes (19):
- ALK (ALK receptor tyrosine kinase)
- DLEU1 (deleted in lymphocytic leukemia 1)
- EIPR1 (EARP complex and GARP complex interacting protein 1)
- FICD (FIC domain protein adenylyltransferase)
- FRMD3 (FERM domain containing 3)
- LTBP1 (latent transforming growth factor beta binding protein 1)
- MSX2 (msh homeobox 2)
- PARD3 (par-3 family cell polarity regulator)
- PCDH20 (protocadherin 20)
- PLCH1 (phospholipase C eta 1)
- PRKN (parkin RBR E3 ubiquitin protein ligase)
- RFPL3 (ret finger protein like 3)
- RP11-362K2.2
- RP11-389E17.1
- RP11-404L6.2
- SH2D4A (SH2 domain containing 4A)
- SPRYD7 (SPRY domain containing 7)
- ZNF385B (zinc finger protein 385B)
- ZNF90 (zinc finger protein 90)
